Gene list: CD1c-positive Myeloid Dendritic cell - Spleen
Species: Homo sapiens
Database: Enrichr library HuBMAP ASCTplusB augmented 2022
Set type: marker genes of a cell type
Resource: https://hubmapconsortium.github.io/ccf-asct-reporter/

Genes (104):
- ADAP2 (ArfGAP with dual PH domains 2)
- ARHGEF10L (Rho guanine nucleotide exchange factor 10 like)
- ASGR2 (asialoglycoprotein receptor 2)
- BHLHE40 (basic helix-loop-helix family member e40)
- C1QA (complement C1q A chain)
- C1QC (complement C1q C chain)
- C5AR1 (complement C5a receptor 1)
- CACNA2D3 (calcium voltage-gated channel auxiliary subunit alpha2delta 3)
- CD14 (CD14 molecule)
- CD1A (CD1a molecule)
- CD1C (CD1c molecule)
- CD1D (CD1d molecule)
- CLEC10A (C-type lectin domain containing 10A)
- CLEC12A (C-type lectin domain family 12 member A)
- CLMN (calmin)
- COL9A3 (collagen type IX alpha 3 chain)
- CR1 (complement C3b/C4b receptor 1 (Knops blood group))
- CREB5 (cAMP responsive element binding protein 5)
- CSF1R (colony stimulating factor 1 receptor)
- CST3 (cystatin C)
- CTSH (cathepsin H)
- CYBB (cytochrome b-245 beta chain)
- DNASE1L3 (deoxyribonuclease 1L3)
- DOCK5 (dedicator of cytokinesis 5)
- EPB41L3 (erythrocyte membrane protein band 4.1 like 3)
- FCER1G (Fc epsilon receptor Ig)
- FCRLA (Fc receptor like A)
- FOLR2 (folate receptor beta)
- FPR1 (formyl peptide receptor 1)
- FZD2 (frizzled class receptor 2)
- GASK1B (golgi associated kinase 1B)
- HAVCR2 (hepatitis A virus cellular receptor 2)
- HCK (HCK proto-oncogene, Src family tyrosine kinase)
- HK3 (hexokinase 3)
- IFNGR2 (interferon gamma receptor 2)
- IGHA1 (immunoglobulin heavy constant alpha 1)
- IGKV2-30 (immunoglobulin kappa variable 2-30)
- IGKV2D-29 (immunoglobulin kappa variable 2D-29)
- IGLV1-40 (immunoglobulin lambda variable 1-40)
- IGLV2-23 (immunoglobulin lambda variable 2-23)
- IGLV3-1 (immunoglobulin lambda variable 3-1)
- IGLV7-46 (immunoglobulin lambda variable 7-46)
- IGSF6 (immunoglobulin superfamily member 6)
- IRAG1 (inositol 1,4,5-triphosphate receptor associated 1)
- ITGAX (integrin subunit alpha X)
- JDP2 (Jun dimerization protein 2)
- LGALS2 (galectin 2)
- LILRA1 (leukocyte immunoglobulin like receptor A1)
- LILRA4 (leukocyte immunoglobulin like receptor A4)
- LILRB2 (leukocyte immunoglobulin like receptor B2)
- LMO2 (LIM domain only 2)
- LRRC25 (leucine rich repeat containing 25)
- LRRK2 (leucine rich repeat kinase 2)
- LST1 (leukocyte specific transcript 1)
- LYZ (lysozyme)
- MAFB (MAF bZIP transcription factor B)
- MARCKS (myristoylated alanine rich protein kinase C substrate)
- MARCO (macrophage receptor with collagenous structure)
- MPEG1 (macrophage expressed 1)
- MS4A14 (membrane spanning 4-domains A14)
- MS4A7 (membrane spanning 4-domains A7)
- NFAM1 (NFAT activating protein with ITAM motif 1)
- NLRC4 (NLR family CARD domain containing 4)
- OLFML2B (olfactomedin like 2B)
- P2RY13 (purinergic receptor P2Y13)
- P2RY2 (purinergic receptor P2Y2)
- PADI2 (peptidyl arginine deiminase 2)
- PARM1 (prostate androgen-regulated mucin-like protein 1)
- PLBD1 (phospholipase B domain containing 1)
- PLBD2 (phospholipase B domain containing 2)
- PLOD1 (procollagen-lysine,2-oxoglutarate 5-dioxygenase 1)
- PLPP3 (phospholipid phosphatase 3)
- PNOC (prepronociceptin)
- RASSF4 (Ras association domain family member 4)
- RBP7 (retinol binding protein 7)
- RHOC (ras homolog family member C)
- RIN2 (Ras and Rab interactor 2)
- S100A11 (S100 calcium binding protein A11)
- S100A8 (S100 calcium binding protein A8)
- S100A9 (S100 calcium binding protein A9)
- SAMD9L (sterile alpha motif domain containing 9 like)
- SAMHD1 (SAM and HD domain containing deoxynucleoside triphosphate triphosphohydrolase 1)
- SDC2 (syndecan 2)
- SIGLEC14 (sialic acid binding Ig like lectin 14)
- SIRPA (signal regulatory protein alpha)
- SLC11A1 (solute carrier family 11 member 1)
- SLC15A3 (solute carrier family 15 member 3)
- SLC1A3 (solute carrier family 1 member 3)
- SPI1 (Spi-1 proto-oncogene)
- SRGAP2 (SLIT-ROBO Rho GTPase activating protein 2)
- TBC1D9 (TBC1 domain family member 9)
- TFEC (transcription factor EC)
- THBD (thrombomodulin)
- THEMIS2 (thymocyte selection associated family member 2)
- TIMP1 (TIMP metallopeptidase inhibitor 1)
- TLR10 (toll like receptor 10)
- TLR2 (toll like receptor 2)
- TLR8 (toll like receptor 8)
- TNFRSF10C (TNF receptor superfamily member 10c)
- VPREB3 (V-set pre-B cell surrogate light chain 3)
- VSIG4 (V-set and immunoglobulin domain containing 4)
- ZMYND15 (zinc finger MYND-type containing 15)
- ZNF703 (zinc finger protein 703)
- ZNF804A (zinc finger protein 804A)
